Phenotype: absent cerebellum vermis lobule IX
Species: Mus musculus
Database: Mouse Genome Informatics, Mammalian Phenotype annotations of single-gene genotypes
Description: missing triangular elevation on the vermis of the cerebellum
Identifier: MP:0000871
Synonyms: absence of vermal uvula; absent vermal uvula
Parent terms: is a abnormal cerebellum vermis lobule IX morphology

Genes whose perturbation gives this phenotype (1):
- Msx2 (msh homeobox 2): Msx2<tm1Rilm>/Msx2<tm1Rilm> PMID:10742104
